Organism: Bos taurus
Source: Gene Ontology annotations
Aspect: molecular function
Evidence codes: IEA electronic annotation

Genes annotated directly (2):
- CD6 (CD6 molecule): enables, IEA
- LBP (lipopolysaccharide binding protein): enables, IEA

GO term: lipoteichoic acid binding
Binding to lipoteichoic acid.
Identifier: GO:0070891
Parent terms: is a carbohydrate derivative binding
